nucleoside diphosphate kinase activity
Candida tropicalis MYA-3404, Gene Ontology annotations

Catalysis of the reaction: ATP + nucleoside diphosphate = ADP + nucleoside triphosphate.

Identifier: GO:0004550
Synonyms: nucleoside-diphosphate kinase activity
Parent terms: is a phosphotransferase activity, phosphate group as acceptor; is a nucleobase-containing compound kinase activity
Aspect: molecular function
Evidence codes: IEA electronic annotation

Genes annotated directly (1):
- YNK1 (nucleoside diphosphate kinase): enables, IEA
